Organism: Bos taurus
Source: Gene Ontology annotations
Aspect: biological process
Evidence codes: IEA electronic annotation; ISS sequence or structural similarity

Genes annotated directly (1):
- CAPRIN1 (cell cycle associated protein 1): involved in, ISS; IEA

GO term: regulation of deadenylation-dependent decapping of nuclear-transcribed mRNA
Any process that modulates the frequency, rate or extent of deadenylation-dependent decapping of nuclear-transcribed mRNA.
Identifier: GO:0106288
Parent terms: is a regulation of mRNA catabolic process
Regulates: regulates deadenylation-dependent decapping of nuclear-transcribed mRNA
